# positive regulation of extracellular matrix organization

Organism: Rattus norvegicus
Source: Gene Ontology annotations
Aspect: biological process
Evidence codes: IEA electronic annotation; IMP mutant phenotype; ISO sequence orthology

Any process that activates or increases the frequency, rate or extent of extracellular matrix organization.

Genes annotated directly (4):
- Abl1 (ABL proto-oncogene 1, non-receptor tyrosine kinase): involved in, IMP PMID:19846571
- Cflar (CASP8 and FADD-like apoptosis regulator): involved in, IMP PMID:24691542
- Cyp2j4 (cytochrome P450, family 2, subfamily j, polypeptide 4): involved in, IMP PMID:29656108
- Rb1 (RB transcriptional corepressor 1): involved in, IEA; ISO

Further genes annotated to more specific terms (31):
- Stat3 (signal transducer and activator of transcription 3)
- Fscn1 (fascin actin-bundling protein 1)
- Mad2l2 (mitotic arrest deficient 2 like 2)
- Mir27b (microRNA 27b)
- Tgfb2 (transforming growth factor, beta 2)
- Plau (plasminogen activator, urokinase)
- Emilin1 (elastin microfibril interfacer 1)
- Efemp2 (EGF-like fibulin extracellular matrix protein 2)
- Cpb2 (carboxypeptidase B2)
- Tgfbr1 (transforming growth factor, beta receptor 1)
- Ier3ip1 (immediate early response 3 interacting protein 1)
- Bmp2 (bone morphogenetic protein 2)
- Rgcc (regulator of cell cycle)
- Cttn (cortactin)
- Smad3 (SMAD family member 3)
- Pdpn (podoplanin)
- Plaur (plasminogen activator, urokinase receptor)
- Popdc1 (popeye domain cAMP effector 1)
- Sox9 (SRY-box transcription factor 9)
- Il6 (interleukin 6)
- Tnxb (tenascin XB)
- Carmil2 (capping protein regulator and myosin 1 linker 2)
- Agt (angiotensinogen)
- Clasp2 (cytoplasmic linker associated protein 2)
- Clasp1 (cytoplasmic linker associated protein 1)
- Smad4 (SMAD family member 4)
- Colgalt1 (collagen beta(1-O)galactosyltransferase 1)
- Ndrg4 (NDRG family member 4)
- Ddr2 (discoidin domain receptor tyrosine kinase 2)
- Tgfb1 (transforming growth factor, beta 1)
- Meltf (melanotransferrin)

Identifier: GO:1903055
Synonyms: positive regulation of extracellular matrix organisation; up regulation of extracellular matrix organisation; up regulation of extracellular matrix organization; up-regulation of extracellular matrix organisation; up-regulation of extracellular matrix organization; upregulation of extracellular matrix organisation
Parent terms: is a positive regulation of cellular component organization; is a regulation of extracellular matrix organization
Regulates: positively regulates extracellular matrix organization
Child terms with annotated genes: positive regulation of extracellular matrix constituent secretion (5); positive regulation of extracellular matrix disassembly (13); positive regulation of extracellular matrix assembly (12); positive regulation of collagen fibril organization (4)
